# isolated mitochondrial myopathy

Organism: Xenopus tropicalis
Source: Alliance of Genome Resources disease annotations
Evidence codes: IEA electronic annotation

A mitochondrial myopathy that is characterized by onset of proximal lower limb weakness and exercise intolerance in the first decade of life and that has material basis in heterozygous mutation in the CHCHD10 gene on chromosome 22q11.

Associated genes (2):
- chchd2 (coiled-coil-helix-coiled-coil-helix domain-containing 2): implicated via orthology, IEA based on MIX17 (Sce)
- chchd10 (coiled-coil-helix-coiled-coil-helix domain containing 10): implicated via orthology, IEA based on CHCHD10 (Hsa), Chchd10 (Mmu), MIX17 (Sce)

Identifier: DOID:0081357
Synonyms: Autosomal dominant mitochondrial myopathy with exercise intolerance; IMMD; MITOCHONDRIAL MYOPATHY, ISOLATED, AUTOSOMAL DOMINANT
Parent terms: is a autosomal dominant disease; is a mitochondrial myopathy
